microRNA set: Lymphoma burkitt
Species: Homo sapiens
Database: miEAA, MNDR precursor

microRNAs (16):
- hsa-mir-19b-1
- hsa-mir-155
- hsa-mir-26a-1
- hsa-mir-127
- hsa-mir-143
- hsa-mir-150
- hsa-mir-93
- hsa-mir-34b
- hsa-mir-19a
- hsa-mir-145
- hsa-mir-18a
- hsa-mir-20a
- hsa-mir-17
- hsa-mir-146a
- hsa-mir-92a-1
- hsa-mir-101-1
